GOBP_CTP_BIOSYNTHETIC_PROCESS
Mus musculus, MSigDB 2026.2.Mm, GO biological process

CTP biosynthetic process

Exact source: GO:0006241

Members (16):
Ctps1, Nme5, Uck1, Ctps2, Cmpk1, Nme9, Dhodh, Nme1, Uck2, Cad, Nme7, Nme4, Nme6, Nme2, Nme3, Umps
